Organism: Homo sapiens
Source: miEAA, miRWalk GO mature

microRNAs (5):
hsa-let-7b-5p hsa-miR-193b-3p hsa-miR-335-5p hsa-miR-423-5p hsa-miR-877-3p

microRNA set: GO0050780 dopamine receptor binding
